Organism: Schizosaccharomyces pombe
Source: PomBase single-locus phenotype annotations

Genes whose perturbation gives this phenotype (18):
- abo1 (ATPase histone chaperone Abo1): abo1delta (deletion, Chromatin immunoprecipitation experiment) PMID:32269268
- chp2 (heterochromatin (HP1) family chromodomain protein Chp2): chp2delta (deletion, Chromatin immunoprecipitation experiment) PMID:18809570
- clr4 (histone lysine H3-K9 methyltransferase (Suv39) Clr4): clr4delta (deletion, Chromatin immunoprecipitation experiment) PMID:20661445; clr4delta (deletion, Chromatin immunoprecipitation experiment) PMID:18761674
- cul4 (CLRC complex subunit, cullin 4): cul4-1 (fusion_or_chimera, Not assayed or wild type, Chromatin immunoprecipitation experiment) PMID:16127433
- dcr1 (dicer): dcr1delta (deletion, Chromatin immunoprecipitation experiment) PMID:24240238
- dri1 (RNA-binding protein involved in heterochromatin assembly Dri1): dri1delta (deletion, Chromatin immunoprecipitation experiment) PMID:33693625
- lem2 (LEM domain nuclear inner membrane protein Heh1/Lem2): lem2delta (deletion, Chromatin immunoprecipitation experiment) PMID:26744419
- lsd1 (histone demethylase SWIRM1): lsd1delta (deletion, Chromatin immunoprecipitation experiment) PMID:17434129
- mis4 (adherin Mis4): mis4-367 (amino_acid_mutation, Not assayed or wild type, Chromatin immunoprecipitation experiment) PMID:21300781
- pob3 (histone H2A-H2B chaperone, FACT complex subunit Pob3): pob3delta (deletion, Chromatin immunoprecipitation experiment) PMID:34731638
- pol1 (DNA-directed DNA polymerase alpha catalytic subunit POL1): swi7-1 (amino_acid_mutation, Not assayed or wild type, Chromatin immunoprecipitation experiment) PMID:11387218
- set2 (histone lysine H3-K36 methyltransferase Set2): set2delta (deletion, Chromatin immunoprecipitation experiment) PMID:26804021
- SPOM_SPAC4H3.06 (uncharacterized protein): rss1delta (deletion, Chromatin immunoprecipitation experiment) PMID:38048463
- spt16 (histone H2A-H2B chaperone, FACT complex subunit Spt16): spt16-1 (unknown, Knockdown, Chromatin immunoprecipitation experiment) PMID:34731638
- ssb1 (DNA replication factor A subunit Ssb1): rad11-D223Y (amino_acid_mutation, Not assayed or wild type, Chromatin immunoprecipitation experiment) PMID:26041456
- swi6 (heterochromatin (HP1) family chromodomain protein Swi6): swi6delta (deletion, Chromatin immunoprecipitation experiment) PMID:18809570; swi6delta (deletion, Chromatin immunoprecipitation experiment) PMID:21215368
- taz1 (telomere length regulator): taz1-4R (amino_acid_mutation, Not assayed or wild type, Co-immunoprecipitation experiment) PMID:26088418; taz1delta (deletion, Chromatin immunoprecipitation experiment) PMID:11676925
- tor1 (TORC2 serine/threonine protein kinase Tor1): tor1delta (deletion, Chromatin immunoprecipitation experiment) PMID:29632066

Phenotype: decreased protein localization to subtelomeric heterochromatin during vegetative growth
A cell phenotype observed in the vegetative growth phase of the life cycle in which the localization of a protein to heterochromatin at subtelomeres is decreased.
Identifier: FYPO:0002387
Synonyms: decreased protein localisation to heterochromatin at subtelomere during vegetative growth; decreased protein localization to heterochromatin at subtelomere during vegetative growth; reduced protein localization to subtelomeric heterochromatin during vegetative growth
Parent terms: is a decreased protein localization to heterochromatin during vegetative growth; is a decreased protein localization to subtelomeric heterochromatin
